# macroglia

Organism: Homo sapiens
Source: TISSUES (Jensen lab), knowledge channel; confidence from 1 to 5
Aspect: BrendaTissueOBO

Neuroglial cells of ectodermal origin, i.e., the astrocytes and oligodendrocytes considered together. Originally, the term was used for the astrocytes alone.

Genes annotated directly: confidence 4, UniProtKB-RC (26):
- TXNRD1 (thioredoxin reductase 1)
- CXCR3 (C-X-C motif chemokine receptor 3)
- TRIM34 (tripartite motif containing 34)
- AHNAK2 (AHNAK nucleoprotein 2)
- TRIM6 (tripartite motif containing 6)
- CSNK1G3 (casein kinase 1 gamma 3)
- CHRDL1 (chordin like 1)
- DNM2 (dynamin 2)
- CD164 (CD164 molecule)
- ZGRF1 (zinc finger GRF-type containing 1)
- NEMF (nuclear export mediator factor)
- HOOK3 (hook microtubule tethering protein 3)
- ASCC1 (activating signal cointegrator 1 complex subunit 1)
- ATP6V0A2 (ATPase H+ transporting V0 subunit a2)
- FRMD5 (FERM domain containing 5)
- PGM1 (phosphoglucomutase 1)
- MTDH (metadherin)
- APOBEC3H (apolipoprotein B mRNA editing enzyme catalytic subunit 3H)
- PKM (pyruvate kinase M1/2)
- SNAP47 (synaptosome associated protein 47)
- ATG16L2 (autophagy related 16 like 2)
- MACIR (macrophage immunometabolism regulator)
- SACS (sacsin molecular chaperone)
- ZNF660 (zinc finger protein 660)
- KIAA1549L (KIAA1549 like)
- CXCL11 (C-X-C motif chemokine ligand 11)

Identifier: BTO:0000771
Parent terms: is a glia; is a glial cell
Child terms with annotated genes: astrocyte (26)
